# GO0005355 glucose transmembrane transporter activity

Organism: Mus musculus
Source: miEAA, miRWalk GO mature

microRNAs (3):
mmu-let-7b-5p, mmu-miR-15a-5p, mmu-miR-340-5p
